Organism: Mus musculus (genes given as human orthologs)
Source: Harmonizome dataset MPO Gene-Phenotype Associations
Set type: phenotype
Association: gene-phenotype associations from phenotyping studies of knockout mice
Measurement: association by various assays depending on phenotype

Genes (47):
GRHL3, CYP27B1, BCL11B, KDF1, NSMAF, CERS3, TGM1, ALOXE3, SPINK5, OVOL1, TP63, ELOVL4, TGM3, PRSS8, TMEM79, LORICRIN, CLDN1, SFN, ST14, SLC27A4, DGAT2, KRT1, ABHD5, ALOX12B, ROBO4,
SAV1, CHUK, ELOVL1, GJA1, FLG, CYP26B1, ABCA12, RASSF9, KLF4, DSC1, SCD, PTGES3, ELOVL3, TNFRSF1A, SGPP1, CD44, RARG, JUP, ALOX12, FABP5, CASP14, KRT16

Gene set: impaired skin barrier function
impaired ability of the skin to regulate water loss; frequently leads to dehydration (Mammalian Phenotype Ontology, MP_0002796)
Link: http://www.informatics.jax.org/searches/Phat.cgi?id=MP:0002796
